Phenotype: gut granule morphology variant
Species: Caenorhabditis elegans
Database: WormBase phenotype annotations
Description: Any variation in the morphology of the different inclusions within the intestinal cytoplasm, including birefringent crystalline objects and other dark-staining endosomes compared to control. In C. elegans these contents might include glycogen granules (polysaccharide storage), rhabditin (carbohydrate storage), yolk granules (lipid and protein), and concentrated waste products (Wormatlas).
Identifier: WBPhenotype:0002240
Parent terms: is a intestinal cell morphology variant; is a vesicle morphology variant
Child terms with annotated genes: gut granule birefringence misplaced (15); gut granules enlarged (9)

Genes whose perturbation gives this phenotype (2):
- glo-3 (Gut granule LOss): (RNAi) WBPaper00040622
- pgp-2 (ABC-type xenobiotic transporter): (RNAi) WBPaper00040622

Further genes annotated to more specific terms (23):
apb-3, apm-3, C06A1.9, cdc-25.2, cdc-48.1, cdc-48.2, div-1, emb-22, emb-23, emb-28, emb-5, glo-1, glo-2, glo-4, glp-1, icd-1, pad-1, pkc-3, pyr-1, ufd-1, vit-3, vit-4, vit-5
